Organism: Dictyostelium discoideum
Source: Gene Ontology annotations
Aspect: biological process
Evidence codes: IBA biological aspect of ancestor; IEA electronic annotation; ISS sequence or structural similarity

Genes annotated directly (4):
- adrm1-1 (adhesion regulating molecule family protein): involved in, ISS
- adrm1-2 (adhesion regulating molecule family protein): involved in, ISS
- DDB_G0267866: involved in, IEA; IBA
- psmG2: involved in, IBA

Genes annotated directly: involved in, IEA (6):
- DDB_G0288007 (hypothetical protein)
- DDB_G0287633 (DSS1/SEM1 family protein)
- psmG4
- psmG1
- psmG3
- DDB_G0272951 (hypothetical protein)

Further genes annotated to more specific terms (1):
- psmD9

GO term: proteasome assembly
The aggregation, arrangement and bonding together of a mature, active proteasome complex.
Identifier: GO:0043248
Synonyms: proteasome complex assembly; proteasome maturation
Parent terms: is a protein-containing complex assembly
Child terms with annotated genes: proteasome regulatory particle assembly (1); proteasome core complex assembly (1)
